# acrylamide

Organism: Homo sapiens
Source: Harmonizome dataset GeneRIF Biological Term Annotations
Set type: biological term
Association: gene-biological term associations from literature-supported statements describing functions of genes
Measurement: association by literature curation

A member of the class of acrylamides that results from the formal condensation of acrylic acid with ammonia. (Chemical Entities of Biological Interest Ontology, CHEBI_28619)

Genes (9):
GSTT1, PTGS2, FOS, NOS2, HPRT1, TK1, GSTM1, CYP2E1, JUN
